Organism: Homo sapiens
Source: Human Phenotype Ontology gene annotations

Genes with this phenotype in their diseases (1):
- ALDOB (aldolase, fructose-bisphosphate B): hereditary fructose intolerance (OMIM:229600)

Phenotype: Reduced hepatic fructose-1,6-phosphate aldolase activity
Concentration or activity of fructose 1,6-bisphosphate aldolase in liver tissue below the lower limit of normal.
Identifier: HP:0034830
Parent terms: is a Abnormal liver enzyme activity or concentration
